outer kinetochore
Macaca mulatta, Gene Ontology annotations

The region of a kinetochore most external to centromeric DNA; this outer region mediates kinetochore-microtubule interactions.

Identifier: GO:0000940
Synonyms: condensed chromosome outer kinetochore; condensed nuclear chromosome outer kinetochore; outer kinetochore of condensed chromosome; outer kinetochore of condensed nuclear chromosome
Parent terms: is a protein-containing complex; part of kinetochore
Child terms with annotated genes: MIS12/MIND type complex (5); Ndc80 complex (4); SKA complex (3); Knl1/Spc105 complex (2)
Aspect: cellular component
Evidence codes: IBA biological aspect of ancestor; IEA electronic annotation

Genes annotated directly (4):
- SKA1 (spindle and kinetochore associated complex subunit 1): part of, IBA; IEA
- SKA3 (spindle and kinetochore associated complex subunit 3): part of, IEA; IBA
- SKA2 (spindle and kinetochore associated complex subunit 2): part of, IEA; IBA
- SPDL1 (spindle apparatus coiled-coil protein 1): part of, IEA; IBA

Genes annotated directly: part of, IEA (15):
BOD1, BUB1, BUB1B, CCNB1, CENPF, DSN1, KNL1, MIS12, NDC80, NSL1, NUF2, PLK1, SPC24, SPC25, ZWINT

Further genes annotated to more specific terms (2):
BGLAP, PMF1
